Set: H3K4me3_Stomach Smooth Muscle (part 2 of 3)
Species: Homo sapiens
Database: Harmonizome dataset Roadmap Epigenomics Histone Modification Site Profiles
Set type: histone modification site profile
Association: gene-histone modification site profile associations by modification of histone near gene in cell or tissue
Measurement: histone DNA-binding by ChIP-seq

Genes, continued:
H2BC21, H2BC26, H2BC5, H2BC6, H2BC8, H2BP1, H3C11, H3C12, H3C6, H4C1, H4C3, H4C8, HAAO, HABP4, HACD1, HACD2, HACD3, HAGH, HAND1, HAP1, HAR1B, HARBI1, HARS1, HARS2, HASPIN,
HAT1, HAUS5, HBM, HBQ1, HCAR1, HCG11, HCG25, HCG4, HCK, HCN1, HCRTR1, HCRTR2, HDAC1, HDAC11, HDAC3, HDAC6, HDAC8, HDAC9, HDHD2, HDIP1, HEATR1, HEATR5B, HEATR6, HEBP1, HECTD3,
HECW2, HELB, HELLS, HELQ, HELZ, HELZ2, HENMT1, HERC2P2, HERC3, HERC5, HERC6, HES2, HES4, HES6, HEXA-AS1, HEXD, HEXIM2, HFM1, HGS, HHIP, HHIPL1, HIBADH, HIBCH, HIGD2B, HILPDA,
HINFP, HINT2, HIP1, HIP1R, HIRA, HIRIP3, HIVEP2, HJURP, HLA-DRB5, HLA-H, HLA-L, HLCS, HLX, HMCES, HMCN1, HMG20B, HMGA2, HMGB3, HMGCL, HMGCLL1, HMGCR, HMGN2, HMGN4, HMGXB3, HMMR,
HMOX2, HMSD, HMX1, HMX3, HNF1A, HNRNPA1L2, HNRNPUL2, HNRNPUL2-BSCL2, HOMER3, HOOK1, HOPX, HOXA11-AS, HOXA6, HOXA9, HOXB13, HOXC10, HOXD9, HP1BP3, HPDL, HPN, HPRT1, HPS1, HPS4, HPSE, HRH1,
HRH2, HRH3, HRK, HROB, HS3ST1, HS3ST4, HSD17B10, HSD17B12, HSD17B14, HSD17B6, HSD17B7, HSD17B7P2, HSD52, HSDL1, HSDL2, HSF1, HSPA13, HSPA14, HSPA6, HSPA7, HSPB6, HSPD1, HSPE1, HSPE1-MOB4, HSPH1,
HTR1E, HTR7, HTT, HUS1, HYAL3, HYCC2, HYI, HYKK, IARS1, IBA57, IBTK, ICA1L, ICAM1, ICE1, ICOSLG, IDH3A, IDH3B, IDH3G, IDNK, IDUA, IFI27L2, IFI6, IFIH1, IFIT2, IFNLR1,
IFT122, IFT172, IFT22, IFT52, IFT54, IFT56, IFT70A, IFT70B, IFT74, IFT88, IFTAP, IGF1R, IGF2BP1, IGF2BP2, IGFBP1, IGFBP3, IGFBP6, IGFBPL1, IGFLR1, IGHMBP2, IGSF1, IGSF21, IGSF9, IK, IKBKB,
IKZF1, IKZF3, IKZF5, IL10RB, IL13RA1, IL15RA, IL17D, IL17RB, IL18, IL31RA, IL36R, IL5RA, IL6, IL7, ILDR1, ILDR2, ILF2, ILF3, IMMP1L, IMPA1, IMPA2, IMPACT, IMPDH2, INAFM1, INAVA,
ING2, ING4, ING5, INGX, INKA2, INO80, INO80B, INO80B-WBP1, INO80E, INPP4B, INPP5F, INPP5J, INPP5K, INPPL1, INSIG1, INSM1, INSM2, INSR, INSYN2A, INSYN2B, INTS10, INTS11, INTS14, INTS15, INTS4,
INTS4P1, INTS6, INTS7, INVS, IP6K1, IPMK, IPPK, IQCB1, IQCC, IQCH, IQGAP3, IQSEC1, IRAG1-AS1, IRAK1, IRAK1BP1, IRAK2, IRAK4, IREB2, IRF2, IRF5, IRF6, IRF8, IRGQ, IRS4, IRX1,
IRX2, IRX2-DT, IRX3, ISCA2, ISG15, ISLR2, ISM1, ISM2, ISOC2, ISY1, ISY1-RAB43, ITFG2, ITGB1BP1, ITGB5, ITIH5, ITPKA, ITPR3, ITPRIP, ITSN1, ITSN2, IVD, IWS1, IZUMO1, JAG2, JAGN1,
JAK3, JAZF1-AS1, JHY, JMJD1C, JMJD4, JMJD7, JMJD7-PLA2G4B, JOSD2, JPH1, JPH3, JPT2, JPX, JRKL, KANK1, KANK3, KASH5, KAT2A, KAT2B, KAT5, KATNA1, KATNAL1, KATNAL2, KATNB1, KBTBD11, KBTBD4,
KCNAB2, KCNB2, KCNC4, KCND1, KCND2, KCNE3, KCNE5, KCNG3, KCNH1, KCNH7, KCNIP3, KCNIP4, KCNJ10, KCNJ11, KCNJ2, KCNJ3, KCNJ4, KCNJ5, KCNJ6, KCNJ8, KCNK12, KCNK13, KCNK3, KCNMB1, KCNMB2,
KCNMB4, KCNN2, KCNQ2, KCNQ4, KCNQ5, KCNS2, KCNT1, KCNT2, KCNV1, KCTD10, KCTD11, KCTD13, KCTD14, KCTD17, KCTD18, KCTD19, KCTD21, KCTD5, KCTD6, KCTD7, KDELR3, KDF1, KDM4D, KDM5D, KDM6B,
KDM7A, KDM8, KDR, KDSR, KHDRBS2, KIAA0319, KIAA0586, KIAA0825, KIAA1143, KIAA1217, KIAA1328, KIAA1549, KIAA1586, KIAA1958, KICS2, KIF13B, KIF14, KIF15, KIF17, KIF19, KIF20A, KIF20B, KIF23, KIF24, KIF26B,
KIF27, KIF2C, KIF3A, KIF3B, KIF3C, KIF4A, KIF5A, KIF6, KIFAP3, KIRREL2, KIRREL3, KIZ, KL, KLC1, KLF12, KLF14, KLF16, KLHDC4, KLHDC9, KLHL12, KLHL2, KLHL20, KLHL21, KLHL22, KLHL27,
KLHL3, KLHL32, KLHL33, KLHL34, KLHL40, KLRG2, KMO, KMT2C, KMT5A, KNOP1, KPNA2, KPNA5, KPNB1, KPTN, KRABD1, KRABD3, KRABD4, KRAS, KREMEN1, KREMEN2, KRIT1, KRT10-AS1, KRT18, KRT19, KRT222,
KRTCAP2, KTN1, KY, KYAT3, L2HGDH, L3MBTL1, LACC1, LACTB2, LAD1, LAMA3, LAMC3, LAMTOR2, LAMTOR4, LAMTOR5, LANCL1, LARGE1, LARP1B, LARS1, LARS2, LAYN, LBX1, LCMT1, LCORL, LDAH, LDHAL6A,
LDHC, LDOC1, LENG1, LENG9, LEPROTL1, LETM1, LETMD1, LGALS17A, LGALS8-AS1, LGALSL, LGI2, LGI3, LGR5, LGR6, LHFPL1, LHFPL3, LHX2, LHX4, LHX6, LIAT1, LIFR, LIG1, LIMA1, LIMD2, LIMK2,
LIMS2, LIN52, LIN7B, LIN7C, LIN9, LINC00189, LINC00235, LINC00240, LINC00261, LINC00265, LINC00320, LINC00339, LINC00466, LINC00467, LINC00471, LINC00475, LINC00482, LINC00574, LINC00612, LINC00652, LINC00685, LINC01465, LINC01546, LINC02716, LINC02817,
LINC02872, LINC02880, LINC02913, LINC03042, LINGO1, LINGO3, LINS1, LIPT1, LIPT2, LIX1, LKAAEAR1, LLGL1, LLGL2, LLPH, LMAN2L, LMBR1, LMBRD2, LMF1, LMF2, LMLN, LMNTD1, LMNTD2, LMTK1, LMTK3, LNP1,
LNPK, LOC100129361, LOC100130451, LOC100130950, LOC100130992, LOC100131347, LOC100131655, LOC100131691, LOC100132077, LOC100132352, LOC100132356, LOC100132891, LOC100133091, LOC100134368, LOC100134868, LOC100272217, LOC100287015, LOC100287944, LOC100288069, LOC100288181, LOC100288842, LOC100288846, LOC100288974, LOC100289230, LOC100289361,
LOC100289561, LOC100294362, LOC100379224, LOC100499484, LOC100505622, LOC100505658, LOC100505795, LOC100506023, LOC100506083, LOC100506314, LOC100506469, LOC100506474, LOC100507053, LOC100507156, LOC100507351, LOC100507373, LOC100507462, LOC100507501, LOC100630923, LOC100631378, LOC100652768, LOC145783, LOC148413, LOC148709, LOC150776,
LOC151174, LOC152225, LOC154761, LOC155060, LOC202181, LOC257396, LOC283194, LOC283683, LOC283731, LOC283922, LOC284023, LOC284648, LOC284798, LOC285074, LOC285626, LOC286189, LOC339529, LOC339807, LOC339874, LOC375196, LOC389705, LOC389765, LOC391322, LOC392232, LOC399815,
LOC400548, LOC439994, LOC440028, LOC440461, LOC441242, LOC554206, LOC63930, LOC642846, LOC643201, LOC643770, LOC643923, LOC644145, LOC644554, LOC644656, LOC645434, LOC645513, LOC646762, LOC646999, LOC647323, LOC648987, LOC653653, LOC654342, LOC727710, LOC728024, LOC728084,
LOC728323, LOC728613, LOC728739, LOC728743, LOC728752, LOC728819, LOC729506, LOC730101, LOC730102, LOC81691, LOXL1, LOXL3, LOXL4, LPAR2, LPAR3, LPAR4, LPCAT2, LPCAT3, LPCAT4, LPIN3, LPXN, LRCH2, LRFN2, LRGUK, LRIF1,
LRIG2, LRP10, LRP12, LRP2, LRR1, LRRC1, LRRC14B, LRRC23, LRRC3, LRRC34, LRRC36, LRRC3B, LRRC40, LRRC41, LRRC45, LRRC46, LRRC49, LRRC58, LRRC61, LRRC71, LRRC75A, LRRC75B, LRRC8C, LRRC8C-DT, LRRCC1,
LRRIQ1, LRRIQ3, LRRK1, LRRK2, LRRN2, LRRTM3, LRSAM1, LRTOMT, LRWD1, LSM3, LSM7, LSR, LTAP1, LTB4R, LTBP2, LUZP2, LVRN, LY6E, LY6E-DT, LY6S-AS1, LY86, LY96, LYAR, LYN, LYPD5,
LYPD6, LYPD6B, LYRM2, LYRM4, LYRM9, LYSET, LYSMD1, LYSMD2, LYSMD3, LZTFL1, M6PR, MAB21L1, MAB21L2, MACF1, MACROD1, MAF1, MAGED1, MAGEE2, MAGEH1, MAGEL2, MAGI3, MAGOHB, MAIP1, MAK16, MAL,
MAN1A2, MAN2B2, MAN2C1, MANBA, MANBAL, MANEA, MANF, MAP1LC3C, MAP2, MAP2K1, MAP2K2, MAP2K5, MAP2K7, MAP3K10, MAP3K12, MAP3K13, MAP3K15, MAP3K9, MAP4K2, MAP6, MAP6D1, MAP7D2, MAP9, MAPK12, MAPK4,
MAPK8IP1, MAPK8IP2, MAPK8IP3, MAPK9, MAPKAP1, MAPKAPK3, MAPKAPK5, MAPKAPK5-AS1, MARCHF1, MARCHF2, MARCHF4, MARCHF6, MARCKSL1, MARK1, MARK2P9, MARVELD2, MASP1, MAST1, MAST2, MASTL, MAT1A, MATK, MATN3, MATR3, MAU2,
MAVS, MAX, MAZ, MBD3, MBD4, MBIP, MBOAT1, MBOAT2, MBTD1, MBTPS1, MBTPS2, MC4R, MCC, MCEE, MCF2L, MCF2L-AS1, MCF2L2, MCFD2, MCIDAS, MCM10, MCM3, MCM3AP, MCM4, MCM5, MCM6,
MCM8, MCMBP, MCMDC2, MCOLN3, MCPH1, MCRIP1, MCRS1, MCTP1, MCTS2, MCUB, MDFI, MDGA2, ME2, MEAF6, MEAK7, MED11, MED12, MED14, MED16, MED18, MED20, MED22, MED29, MED30, MED31,
MED4, MED7, MED8, MEF2B, MEGF10, MEGF11, MEGF6, MEI1, MEIOB, MELK, MELTF, MERTK, MEST, MESTIT1, MET, METAP1D, METTL1, METTL16, METTL17, METTL18, METTL21A, METTL25, METTL26, METTL27, METTL2A,
METTL2B, METTL4, METTL6, MFAP3, MFN1, MFN2, MFSD1, MFSD11, MFSD12, MFSD2B, MFSD6, MGAT2, MGAT5B, MGC2889, MGC45800, MGC72080, MGMT, MIA3, MIB1, MIB2, MICALL2, MICU2, MIEN1, MIER1, MIER3,
MIF, MIF4GD, MIGA1, MIMS1, MINAR1, MIPEP, MIPOL1, MIR1181, MIR1204, MIR124-3, MIR1258, MIR1282, MIR1284, MIR1292, MIR132, MIR1470, MIR150, MIR152, MIR1539, MIR185, MIR199A1, MIR199B, MIR203A, MIR203B, MIR210,
MIR210HG, MIR2110, MIR2277, MIR23A, MIR25, MIR2682, MIR27A, MIR2861, MIR30D, MIR3128, MIR3147, MIR3154, MIR3178, MIR3180-5, MIR3184, MIR3185, MIR3189, MIR31HG, MIR330, MIR34B, MIR3605, MIR3621, MIR3655, MIR3656, MIR3663,
MIR3664, MIR3665, MIR3914-1, MIR3914-2, MIR3917, MIR3926-1, MIR3926-2, MIR3935, MIR3973, MIR423, MIR425, MIR4276, MIR4278, MIR4296, MIR4449, MIR4453HG, MIR4479, MIR4482, MIR4497, MIR4520-1, MIR4520-2, MIR4523, MIR4634, MIR4651, MIR4707,
MIR4708, MIR4741, MIR4754, MIR4767, MIR4783, MIR4787, MIR484, MIR5047, MIR564, MIR575, MIR589, MIR596, MIR611, MIR615, MIR636, MIR638, MIR641, MIR648, MIR718, MIR760, MIR933, MIRLET7I, MIS12, MIS18A, MIS18BP1,
MITD1, MIXL1, MKI67, MKKS, MKRN3, MKS1, MLF1, MLKL, MLLT11, MLPH, MMAA, MMAB, MMD2, MME, MMGT1, MMP15, MMP19, MMP24, MMP25, MMS22L, MMUT, MOAP1, MOB4, MOCOS, MOCS2,
MOGAT1, MON1A, MORN2, MOSMO, MOSPD1, MOSPD2, MPC1, MPDU1, MPHOSPH10, MPHOSPH6, MPI, MPND, MPP1, MPP3, MPP7, MPPE1, MPPED1, MPV17, MPV17L, MPZL3, MRE11, MREG, MRGBP, MRM2, MRM3,
MRNIP, MROH8, MRPL1, MRPL11, MRPL12, MRPL13, MRPL14, MRPL16, MRPL18, MRPL2, MRPL20, MRPL21, MRPL30, MRPL32, MRPL37, MRPL38, MRPL39, MRPL41, MRPL43, MRPL45, MRPL45P2, MRPL46, MRPL47, MRPL49, MRPL55,
MRPL58, MRPL9, MRPS11, MRPS12, MRPS14, MRPS15, MRPS16, MRPS17, MRPS18A, MRPS18C, MRPS2, MRPS21, MRPS24, MRPS27, MRPS31, MRPS33, MRPS35, MRPS7, MRPS9, MRRF, MRS2, MSANTD2, MSANTD4, MSH2, MSH3,
MSI1, MSL3B, MSMO1, MSRA, MST1R, MSTN, MSTO1, MT1A, MT1DP, MT1F, MT1JP, MT1M, MT2A, MT3, MTA3, MTAP, MTARC1, MTBP, MTCH2, MTCL3, MTCP1, MTERF1, MTERF2, MTERF4, MTF1,
MTFR1, MTFR2, MTG2, MTHFD2L, MTHFSD, MTIF2, MTMR1, MTMR10, MTMR11, MTMR12, MTMR4, MTMR7, MTMR8, MTNR1A, MTRES1, MTREX, MTRF1, MTRF1L, MTRFR, MTRR, MTTP, MTUS1, MTX3, MUC15, MUL1,
MUM1, MUSTN1, MVB12A, MVD, MVK, MX1, MXD3, MYBBP1A, MYCBP, MYCBP2, MYCBPAP, MYCL, MYCNOS, MYD88, MYDGF, MYH14, MYH7B, MYL12A, MYL6B, MYLK, MYLK-AS1, MYO1D, MYO5A, MYO5B, MYO9B,
MYOM2, MYOM3, MYRF, MZT1, MZT2A, MZT2B, N4BP2, N4BP2L1, N4BP3, NAA25, NAA40, NAA50, NAA60, NAA80, NAB1, NABP1, NACAD, NADSYN1, NAGA, NAGPA, NAIF1, NALCN, NALF1, NALF2, NAMPT,
NANP, NAP1L3, NAP1L6P, NAPRT, NARS2, NAT10, NAT9, NATD1, NAXE, NBPF1, NBPF3, NBR1, NBR2, NCAM2, NCAPD2, NCAPD3, NCAPG2, NCBP2, NCK1, NCKAP5, NCKIPSD, NCOA2, NCOA7, NDC1, NDC80,
NDE1, NDOR1, NDST2, NDST4, NDUFA1, NDUFA10, NDUFA11, NDUFA12, NDUFA13, NDUFA2, NDUFA6, NDUFA7, NDUFA9, NDUFAF1, NDUFAF2, NDUFAF3, NDUFAF4, NDUFAF5, NDUFAF6, NDUFAF7, NDUFB11, NDUFB4, NDUFB5, NDUFB6, NDUFB9,
NDUFC1, NDUFS1, NDUFS3, NDUFS4, NDUFS5, NDUFV1, NDUFV3, NECAB1, NECAB2, NECAB3, NECAP1, NECTIN1, NEDD1, NEDD8, NEDD8-MDP1, NEFL, NEIL3, NEK10, NEK2, NEK4, NEK9, NELFB, NEMF, NEMP1, NEMP2,
NENF, NEO1, NEU1, NEU3, NEURL1, NEURL2, NEURL4, NFATC1, NFATC3, NFE2, NFE2L3, NFKBIB, NFKBID, NFRKB, NFS1, NFXL1, NFYA, NGDN, NGLY1, NHEJ1, NHLRC1, NHLRC2, NHLRC4, NHP2, NHSL2,
NHSL3, NICN1, NICOL1, NIF3L1, NIFK, NINL, NIPAL1, NIPSNAP1, NIPSNAP2, NIPSNAP3A, NIPSNAP3B, NISCH, NIT1, NIT2, NKAIN1, NKAIN2, NKAIN3, NKAPD1, NKIRAS1, NKRF, NKX1-2, NKX2-1, NKX2-3, NKX3-1, NLK,
NLN, NLRC3, NLRP1, NLRP14, NLRP3, NMB, NMBR, NME1, NME1-NME2, NME3, NME5, NME6, NME9, NMNAT1, NMNAT3, NMRK1, NMT1, NMT2, NMU, NMUR1, NNT, NOA1, NOC2L, NOC4L, NOCT,
NOG, NOL11, NOL4, NOL6, NOL7, NOL8, NOL9, NOLC1, NOP14, NOP56, NOP9, NOS1AP, NOTCH3, NOX5, NOXA1, NPAS1, NPAS2, NPAT, NPBWR1, NPC2, NPFFR1, NPHP1, NPHP4, NPL, NPM2,
NPM3, NPNT, NPPC, NPR2, NPTX1, NPY2R, NPY5R, NQO1, NQO2, NR0B1, NR1H3, NR1H4, NR2C1, NR2C2, NR2C2AP, NR2E1, NR2F1, NR2F6, NR4A2, NR4A3, NR6A1, NRBF2, NRBP2, NRDE2, NRF1,
NRG1, NRG3, NRG4, NRGN, NRIP1, NRIP2, NRIP3, NRK, NRSN1, NRSN2, NRXN2, NSA2, NSDHL, NSL1, NSMAF, NSMCE1, NSMCE2, NSMF, NSRP1, NSUN2, NSUN5, NSUN5P2, NT5C, NT5C1A, NT5C2,
NT5C3B, NTAN1, NTAQ1, NTF3, NTHL1, NTRK1, NTRK3, NTSR1, NTSR2, NUAK2, NUB1, NUBP2, NUBPL, NUCB2, NUDCD2, NUDT1, NUDT11, NUDT12, NUDT13, NUDT14, NUDT15, NUDT16, NUDT16L1, NUDT16L2P, NUDT17,
NUDT18, NUDT2, NUDT21, NUDT22, NUDT3, NUDT5, NUDT6, NUDT7, NUDT8, NUDT9, NUF2, NUFIP1, NUMA1, NUP107, NUP133, NUP210, NUP210L, NUP35, NUP58, NUP88, NUP93, NUSAP1, NVL, NWD1, NWD2,
NXF1, NXNL2, NXPH2, NXPH4, NXT1, NYAP1, OASL, OBI1, OBSL1, OCIAD2, ODAD4, ODC1, OGDHL, OGFOD1, OGFOD3, OGN, OIP5, OLA1, OLFML2B, OMD, ONECUT1, OPA1, OPA3, OPCML, OPHN1,
OPLAH, OPRK1, OR2F2, ORAI2, ORC1, ORC2, ORC3, ORC4, ORMDL1, ORMDL3, OSBP2, OSBPL1A, OSBPL6, OSCP1, OSGEP, OSGEPL1, OSM, OSR2, OST4, OSTC, OSTF1, OSTM1, OTOP3, OTUB2, OTULIN,
OTX1, OVOL2, OXGR1, OXLD1, OXNAD1, OXSR1, OXT, P2RX2, P2RX4, P2RY14, P2RY2, P2RY6, P2RY8, P3H1, P3H4, P4HA3, PAAF1, PABPC1L, PACC1, PACRG, PACRGL, PACS1, PACS2, PACSIN1, PACSIN3,
PAF1, PAFAH2, PAH, PAIP2B, PAK1IP1, PAK4, PAK5, PAK6-AS1, PALB2, PALM, PALM2AKAP2, PALS2, PAN2, PAN3-AS1, PANX2, PAOX, PAPOLB, PAPSS1, PAQR7, PAQR8, PAQR9, PARD6A, PARD6B, PARG, PARP14,
PARP2, PARP3, PARP4, PARPBP, PARS2, PASK, PATJ, PATL1, PAX3, PAX5, PAXBP1-AS1, PAXX, PBK, PBRM1, PC, PCBD2, PCBP1, PCBP1-AS1, PCBP4, PCCA, PCCB, PCDH15, PCDH19, PCDH8, PCDHA2,
PCDHA7, PCDHAC1, PCDHB4, PCDHGA11, PCDHGA6, PCDHGB5, PCDHGC4, PCED1A, PCIF1, PCLAF, PCLO, PCNA-AS1, PCNP, PCNT, PCNX2, PCOLCE2, PCOTH, PCSK1N, PCSK4, PCSK7, PCYOX1L, PCYT1A, PDAP1, PDCD10, PDCD11,
PDCD2, PDCD2L, PDCD5, PDCD6IP, PDCL3, PDE1B, PDE1C, PDE4A, PDE4D, PDE7A, PDE8B, PDGFA, PDHB, PDIA4, PDK1, PDSS1, PDSS2, PDXDC2P-NPIPB14P, PDZD11, PDZD9, PDZK1IP1, PEAK1, PEAK3, PEBP4, PECR,
PEMT, PENK, PEPD, PES1, PEX1, PEX11G, PEX16, PEX26, PEX3, PEX39, PEX6, PEX7, PFDN1, PFDN2, PFKL, PFKM, PFN1, PGAM2, PGAM5, PGAP1, PGAP3, PGAP4, PGAP6, PGBD2, PGBD4,
PGCKA1, PGGHG, PGGT1B, PGLS, PGM1, PGM2L1, PGS1, PHACTR3, PHAF1, PHB1, PHB2, PHC1, PHETA1, PHF11, PHF19, PHF24, PHKA1, PHKA2, PHLDA2, PHOSPHO1, PHOSPHO2, PHOSPHO2-KLHL23, PHPT1, PHTF1, PHTF2,
PHYHIP, PHYHIPL, PIANP, PIAS3, PIBF1, PICK1, PIEZO2, PIGA, PIGB, PIGF, PIGG, PIGH, PIGK, PIGM, PIGP, PIGU, PIGX, PIGY, PIGZ, PIH1D1, PIH1D2, PIK3AP1, PIK3CG, PIK3R2, PIK3R5,
PILRB, PIMREG, PIN4, PINX1, PIP5K1B, PITHD1, PITPNC1, PITRM1, PITX3, PJA1, PKD1, PKD2L2, PKHD1L1, PKMYT1, PKN3, PKP1, PLA2G12A, PLA2G2A, PLAAT1, PLAAT5, PLAG1, PLAGL1, PLBD1, PLCB2, PLCD1,
PLCD4, PLCE1, PLCL2, PLCXD1, PLCXD2, PLD1, PLD3, PLEK2, PLEKHA1, PLEKHA3, PLEKHD1, PLEKHF1, PLEKHG6, PLEKHH1, PLEKHM1P1, PLEKHM2, PLEKHM3, PLGRKT, PLIN2, PLIN3, PLIN4, PLIN5, PLK1, PLK4, PLLP,
PLOD2, PLOD3, PLPBP, PLPP6, PLPPR1, PLPPR3, PLPPR5, PLS1, PLXNA4, PM20D1, PMEL, PMF1, PMF1-BGLAP, PML, PMM1, PMM2, PMPCB, PMS1, PMS2P1, PMS2P4, PMS2P5, PMVK, PNISR, PNKP, PNMA2,
PNMA8A, PNMA8B, PNMT, PNO1, PNPLA3, PNPO, PNPT1, POC1A, POGLUT3, POLA1, POLA2, POLD2, POLD3, POLDIP2, POLE3, POLE4, POLG, POLH, POLL, POLM, POLQ, POLR1A, POLR1B, POLR1C, POLR1F,
POLR1G, POLR1H, POLR2B, POLR2D, POLR2F, POLR2I, POLR2J, POLR2J2, POLR2J3, POLR2J4, POLR2L, POLR3C, POLR3F, POLR3H, POLR3K, POLRMT, POM121C, POM121L2, POMC, POMP, POMT2, POMZP3, PON2, PON3, POP1,
POP4, POP7, POPDC1, POPDC2, POPDC3, POR, PORCN, POU2AF3, POU2F2, POU4F2, PPARA, PPFIA1, PPFIA2, PPFIA3, PPFIBP2, PPHLN1, PPIB, PPIC, PPID, PPIEL, PPIH, PPIL1, PPIL3, PPIL6, PPM1F,
PPM1J, PPM1M, PPME1, PPOX, PPP1R13B, PPP1R14C, PPP1R1C, PPP1R26, PPP1R37, PPP1R3D, PPP1R3G, PPP1R42, PPP1R7, PPP2R2C, PPP2R3B, PPP2R3C, PPP2R5E, PPP3CA, PPP6R2, PPTC7, PRC1, PRCC, PRCD, PRCP, PRDM10,
PRDM10-DT, PRDM12, PRDM15, PRDM5, PRDM6, PRDX5, PRDX6, PREB, PRECSIT, PRELID2, PRELID3A, PREX2, PRIM1, PRIM2, PRKAA1, PRKAB1, PRKAB2, PRKACA, PRKACB, PRKAG2, PRKCD, PRKCG, PRKCQ, PRKCSH, PRKCZ,
PRKDC, PRKN, PRKY, PRMT5, PRMT7, PRMT9, PROCR, PROK2, PRORP, PRP4K, PRPF3, PRPF31, PRPF38A, PRPF40B, PRPF6, PRR12, PRR13, PRR19, PRR29, PRR5, PRR5-ARHGAP8, PRR7, PRRG1, PRRG4, PRRT3,
PRRT4, PRRX1, PRRX2, PRSS12, PRSS30P, PRSS35, PRTFDC1, PRXL2C, PSAT1, PSENEN, PSMA2, PSMA3-AS1, PSMA5, PSMA7, PSMB2, PSMB5, PSMC3, PSMC3IP, PSMC4, PSMC5, PSMD10, PSMD13, PSMD4, PSMD5, PSMD7,
PSME2, PSME3, PSME3IP1, PSMG1, PSMG3, PSPH, PSRC1, PSTPIP2, PTBP3, PTCD1, PTCD2, PTCD3, PTCH2, PTCHD1, PTCHD4, PTDSS1, PTENP1, PTER, PTGDR, PTGDS, PTGER2, PTGES, PTGR2, PTH2R, PTK2,
PTMS, PTOV1, PTPA, PTPN18, PTPN2, PTPN23, PTPN5, PTPRD, PTPRF, PTPRR, PTRH1, PTRH2, PTRHD1, PTS, PUDP, PUM3, PURG, PUS1, PUS10, PUS3, PVR, PWP1, PWP2, PWWP2A, PWWP2B,
PXDN, PXDNL, PXMP4, PXT1, PXYLP1, PYCARD, PYCR1, PYGL, PYGO2, PYROXD1, PYROXD2, QARS, QNG1, QPCT, QPCTL, QRFPR, QRSL1, QSER1, QTGAL, R3HDM1, R3HDM4, RAB11FIP1, RAB11FIP2, RAB11FIP4, RAB15,
RAB1A, RAB20, RAB22A, RAB26, RAB27A, RAB27B, RAB29, RAB2B, RAB30, RAB33A, RAB35, RAB36, RAB39A, RAB39B, RAB3A, RAB3B, RAB3C, RAB40B, RAB40C, RAB4B, RAB4B-EGLN2, RAB5B, RAB5C, RAB6D, RAB8A,
RABEP2, RABEPK, RABGAP1L, RABGGTA, RABIF, RABL2A, RABL2B, RABL3, RAC3, RAD1, RAD17, RAD18, RAD21L1, RAD23A, RAD51, RAD51AP1, RAD51AP2, RAD51C, RAD54B, RAD54L, RAD9A, RADX, RAET1G, RAET1K, RAET1L
